Compound: PD231833
Species: Homo sapiens
Database: Probes & Drugs

Targets (5):
- ALDH1A1 (aldehyde dehydrogenase 1 family member A1): biochemical pActivity 4.45
- HPGD (15-hydroxyprostaglandin dehydrogenase): biochemical pActivity 4.5
- HTT (huntingtin): biochemical pActivity 5.35
- NPSR1 (neuropeptide S receptor 1): biochemical pActivity 4.7
- RXFP1 (relaxin family peptide receptor 1): biochemical pActivity 4.95
